Organism: Homo sapiens
Source: ChEA3 tissue library, cervix
Content: genes co-expressed with the factor in samples of this tissue

Co-expressed genes (300):
RP11-356I18.1, NEURL1, RP11-451H23.1, MROH6, YRDCP2, TMPRSS9, AC007919.19, PRRC2B, GNAO1, YBX1P4, ASIP, RP11-491H9.4, ATP6V0CP1, RP3-477O4.5, SMLR1, SSC4D, PPIAP10, RPL7L1P10, NECAB3, TMC2, YRDCP1, RP5-979D14.1, RP11-1023L17.2, POM121L7P, CLEC16A,
RD3L, KCNH3, ARHGEF17, ART1, SEC16A, KB-1517D11.2, SCRIB, RP11-17E4.1, MTCO3P15, TVP23CP1, KB-1205A7.1, ZSCAN10, KLC1, COL9A3, RP11-723O4.6, FBXO15, MTND6P19, ELOBP4, TDRD9, RP11-690G19.4, MRPL57P8, RXFP4, SYCE1, AC009014.3, CTD-2540L5.9,
CEP72, CFAP100, EP400, ANKRD30BL, A3GALT2, ARX, INTS1, SAMD11P1, TRAF2, RPL5P13, MTATP6P15, SZT2, RP11-640N20.1, PRMT1P1, CABIN1, DNTT, SLC6A9, TSC2, ADGRG1, TBCD, RP11-351O1.4, EGLN3P1, NUDT19P4, RP11-20L24.1, AC009310.1,
OR6L1P, CPSF4, PCNX3, SPTBN2, TRRAP, SLC2A2, WDR4, RP11-109N23.1, PGLYRP1, TPST2P1, POU5F1P4, LAMC3, AC090960.1, MTND5P33, RP11-311H10.7, RP11-295B17.6, EIF1AXP2, POLR1A, ACTL7A, OR5P4P, RP11-690D19.4, RPTOR, NXNL2, GS1-124K5.10, EHMT1,
VTA1P2, MTND5P26, AC108059.4, KIF26A, ERVW-1, RP11-57A19.4, PSG6, OR5P3, RP11-30M20.1, CIT, PHKG1, RP11-592P9.3, PHKG1P2, RP11-87N3.6, ZNF696, MTND2P26, ZNF575, CPSF1, CTD-2566J3.2, FSHB, MTCO1P19, PSG11, URB1, CARD10, GRM2,
FCRL5, HIP1R, NDUFB4P10, PIN1, JDP2, RP11-759F5.1, EPHB4, PSG5, DNAH11, RP11-315D13.1, AC008264.4, NCKAP5L, CHGA, PLEC, GBX1, PDF, OR13H1, MTCO3P45, SUMO2P18, VGLL1, RP11-44N12.4, C22orf15, DPRXP5, CSTPP1, GCN1,
SCHIP1, MTCO2P15, BRD9, SRMP2, LONP1, KIFC3, BMP2KL, RP1-272E8.1, RFX6, PNPLA5, RP11-334E6.4, WDR62, RP11-1H8.4, ZPBP2, RP11-216N14.5, RP11-211A18.1, BRD1, RP11-252I14.1, GCDH, VSTM5, RP6-191P20.3, SLC2A4RG, RP11-811I15.1, OR5P2, MGAT5B,
SUMO2P2, OR6V1, ACAP3, MTND6P7, AP004289.2, CEP250, MTCO2P19, AGRN, MTND4P32, ESRRG, GPRC6A, GPT, ARHGAP39, RP4-560B9.6, NPHP4, TRAPPC3L, YBX1P8, RP11-420A21.1, SPTAN1, MTCO1P15, PFAS, SLC12A7, PSG7, RP1-305G21.1, PITX3,
RP5-1041C10.3, MTRF1LP2, CEACAMP8, SLC22A13, AC002984.2, CCDC169, PSG3, RP11-144O23.22, SBF1, MRTFA, RP11-239C9.1, COMTD1, RPEP1, IL17REL, AC017081.2, TNS3, WWC1, OGG1, CENPM, RP11-436M15.1, RP11-21M7.2, GRK6, SLC7A1, AC068724.1, PUS1,
HSF1, PRPF8, AARS2, CHRNA1, JAG2, AL356289.1, AFAP1, ARHGEF16, RP11-5A11.2, RP11-528A10.1, SLC25A39P1, SLC27A1, TNRC18, FASN, WNT4, PDXK, RAI1, ADAM32, RP11-157L3.9, U82671.8, CNBD1, ACTL10, RABL6, RCE1, CDC42P1,
RP11-815I22.1, LAMA5, RP11-346C16.2, OR6P1, ATP4B, AC083760.1, LRRC14B, TCP10L2, OR5P1P, RP11-813P10.1, RP11-780M14.1, CDC42BPB, NRDE2, RP1-224A6.8, RP1-138B7.4, AC034198.7, CYP2T1P, FMNL1, RP11-725G5.3, RP11-589C21.2, ZC3H3, CCDC85B, RP3-520B18.1, MTA1, RP11-1348G14.6,
PPP6R2, MCM5, VIT, ANGPTL7, TAF13P2, VARS1, C8orf82, TYRO3, ATAD3B, FP325331.1, PLD4, SAMD11, LSM3P4, DMPK, TTC7A, HEPHL1, KMT2D, FBXW9, TRAPPC9, NECAP1P2, AC008984.6, PCNT, LAP3P1, LHX5, NDUFA3P2

Transcription factor: BARHL1 (BarH like homeobox 1)
